Organism: Homo sapiens
Source: KEA3, Cheng.PPI library
Content: binding partners compiled by Cheng and colleagues

Interacting proteins (94):
ADAP1, ADCY5, AFAP1, AKT1, AKT3, BTK, C1QBP, CASP3, CASP6, CASP7, CASP8, CASP9, CD44, CDC42, CHAT, CSNK2B, DAPK3, DENND5A, ECT2, EPB41L3, F11R, FADD, FEZ1, FEZ2, FRS2,
FYN, GLRX3, GRB14, GRM5, GSK3A, GSK3B, H3-4, HABP4, HRAS, HSP90AA1, HSPA1A, IKBKB, IL4R, IRAK1, IRS1, IRS4, JAK1, KRT10, MAP2K1, MAP2K5, MAPK1, MAPK3, MBP, MSH2, MSH6,
NCF1, NFATC2, NMT2, NUCLEOLIN, NUMB, PARD6A, PARD6B, PARD6G, PAWR, PDLIM7, PDPK1, PEBP1, PIAS4, PPP1R14A, PPP3CA, PRG2, PRKCA, PRKCD, PRKCQ, PSEN1, RAF1, RELA, RHOA, RPS6KB1, SLC39A1,
SP1, SQSTM1, SRC, STUB1, TFF1, TIAM1, TLR4, TLR9, TRAF6, TRIM41, UTP14A, VHL, VMA22, WWC1, YWHAB, YWHAG, YWHAQ, YWHAZ, ZNF71

Kinase: PRKCZ (protein kinase C zeta)
